# PMC6350985-pone.0211333.s006.xlsx-6 GBR-DEG Down-Gene Symbol

Organism: Homo sapiens
Source: Enrichr library Rummagene signatures
Set type: gene sets mined from supplementary tables of open-access papers
Resource: https://rummagene.com/

Labelled down (128):
- KCNJ8 (potassium inwardly rectifying channel subfamily J member 8)
- PCP4 (Purkinje cell protein 4)
- ADGRB1 (adhesion G protein-coupled receptor B1)
- PDE5A (phosphodiesterase 5A)
- ADAMTSL1 (ADAMTS like 1)
- CLEC3B (C-type lectin domain family 3 member B)
- CT47A10 (cancer/testis antigen family 47 member A10)
- H4C12 (H4 clustered histone 12)
- CPZ (carboxypeptidase Z)
- PLCXD3 (phosphatidylinositol specific phospholipase C X domain containing 3)
- H4C9 (H4 clustered histone 9)
- H4C6 (H4 clustered histone 6)
- CT47A6 (cancer/testis antigen family 47 member A6)
- PTPRN2 (protein tyrosine phosphatase receptor type N2)
- CT47A8 (cancer/testis antigen family 47 member A8)
- CT47A9 (cancer/testis antigen family 47 member A9)
- MUC3B (mucin 3B, cell surface associated)
- HHIPL2 (HHIP like 2)
- STAC (SH3 and cysteine rich domain)
- HGF (hepatocyte growth factor)
- DLX4 (distal-less homeobox 4)
- CCDC66 (coiled-coil domain containing 66)
- ADRA1D (adrenoceptor alpha 1D)
- FLRT3 (fibronectin leucine rich transmembrane protein 3)
- LAMA1 (laminin subunit alpha 1)
- PTCH1 (patched 1)
- SFN (stratifin)
- CT47A4 (cancer/testis antigen family 47 member A4)
- RORC (RAR related orphan receptor C)
- SHANK2 (SH3 and multiple ankyrin repeat domains 2)
- CNIH3 (cornichon family AMPA receptor auxiliary protein 3)
- CT47A3 (cancer/testis antigen family 47 member A3)
- MEGF11 (multiple EGF like domains 11)
- HHIP (hedgehog interacting protein)
- TTC39C (tetratricopeptide repeat domain 39C)
- MEGF6 (multiple EGF like domains 6)
- FOXL1 (forkhead box L1)
- IGDCC3 (immunoglobulin superfamily DCC subclass member 3)
- TMPO (thymopoietin)
- UNC5A (unc-5 netrin receptor A)
- CNTN5 (contactin 5)
- GPAT2 (glycerol-3-phosphate acyltransferase 2, mitochondrial)
- ASTL (astacin like metalloendopeptidase)
- DIAPH3 (diaphanous related formin 3)
- YPEL1 (yippee like 1)
- CSDC2 (cold shock domain containing C2)
- PRKCB (protein kinase C beta)
- CA3 (carbonic anhydrase 3)
- H4C4 (H4 clustered histone 4)
- DOK7 (docking protein 7)
- ARHGAP26 (Rho GTPase activating protein 26)
- PRDM13 (PR/SET domain 13)
- H4C2 (H4 clustered histone 2)
- CT47C1 (cancer/testis antigen family 47 member C1)
- TRIM29 (tripartite motif containing 29)
- H4C13 (H4 clustered histone 13)
- SEMA6B (semaphorin 6B)
- ARL4C (ARF like GTPase 4C)
- TERT (telomerase reverse transcriptase)
- ANGPT2 (angiopoietin 2)
- ARHGEF3 (Rho guanine nucleotide exchange factor 3)
- PTPN14 (protein tyrosine phosphatase non-receptor type 14)
- CT47A2 (cancer/testis antigen family 47 member A2)
- H4C5 (H4 clustered histone 5)
- ELFN2 (extracellular leucine rich repeat and fibronectin type III domain containing 2)
- EVX1 (even-skipped homeobox 1)
- MMAB (metabolism of cobalamin associated B)
- H4C1 (H4 clustered histone 1)
- H4C14 (H4 clustered histone 14)
- ASXL3 (ASXL transcriptional regulator 3)
- CT47A5 (cancer/testis antigen family 47 member A5)
- PCDHA6 (protocadherin alpha 6)
- FADS3 (fatty acid desaturase 3)
- PPM1F (protein phosphatase, Mg2+/Mn2+ dependent 1F)
- H4C11 (H4 clustered histone 11)
- EPHA5 (EPH receptor A5)
- PPP1R14C (protein phosphatase 1 regulatory inhibitor subunit 14C)
- TMSB15A (thymosin beta 15A)
- CT47A7 (cancer/testis antigen family 47 member A7)
- A4GALT (alpha 1,4-galactosyltransferase (P1PK blood group))
- PCDHA8 (protocadherin alpha 8)
- MATN2 (matrilin 2)
- SLIT3 (slit guidance ligand 3)
- DNAH11 (dynein axonemal heavy chain 11)
- SMARCA4 (SWI/SNF related BAF chromatin remodeling complex subunit ATPase 4)
- H4C15 (H4 clustered histone 15)
- CDCA7 (cell division cycle associated 7)
- MNX1 (motor neuron and pancreas homeobox 1)
- SEMA3A (semaphorin 3A)
- GABRB1 (gamma-aminobutyric acid type A receptor subunit beta1)
- ADGRV1 (adhesion G protein-coupled receptor V1)
- DUSP10 (dual specificity phosphatase 10)
- ADGRL3 (adhesion G protein-coupled receptor L3)
- VIPR1 (vasoactive intestinal peptide receptor 1)
- H4C3 (H4 clustered histone 3)
- GLI1 (GLI family zinc finger 1)
- PODXL (podocalyxin like)
- CLSPN (claspin)
- RTN4R (reticulon 4 receptor)
- H4C8 (H4 clustered histone 8)
- CT47A1 (cancer/testis antigen family 47 member A1)
- CT47A12 (cancer/testis antigen family 47 member A12)
- CT47A11 (cancer/testis antigen family 47 member A11)
- IAPP (islet amyloid polypeptide)
- SEMA5B (semaphorin 5B)
- KRTAP17-1 (keratin associated protein 17-1)
- GAS2 (growth arrest specific 2)
- VEGFA (vascular endothelial growth factor A)
- CHAT (choline O-acetyltransferase)
- SLITRK5 (SLIT and NTRK like family member 5)
- AAK1 (AP2 associated kinase 1)
- PTN (pleiotrophin)
- ETS1 (ETS proto-oncogene 1, transcription factor)
- CEACAM19 (CEA cell adhesion molecule 19)
- NEUROD2 (neuronal differentiation 2)
- CT47B1 (cancer/testis antigen family 47 member B1)
- CDH13 (cadherin 13)
- GDF10 (growth differentiation factor 10)
- PLCXD2 (phosphatidylinositol specific phospholipase C X domain containing 2)
- TMEM37 (transmembrane protein 37)
- GMDS (GDP-mannose 4,6-dehydratase)
- DCLK2 (doublecortin like kinase 2)
- HES6 (hes family bHLH transcription factor 6)
- MUC3A (mucin 3A, cell surface associated)
- ABLIM1 (actin binding LIM protein 1)
- TLR5 (toll like receptor 5)
- H4C16 (H4 histone 16)
- CACNA1E (calcium voltage-gated channel subunit alpha1 E)

Study: PMC6350985
